Organism: Candida albicans SC5314
Source: Gene Ontology annotations
Aspect: molecular function
Evidence codes: IBA biological aspect of ancestor; IEA electronic annotation

Genes annotated directly (2):
- CAALFM_CR03440WA (uncharacterized protein): enables, IEA; IBA
- CAALFM_CR03590CA: enables, IBA

GO term: DNA 5'-adenosine monophosphate hydrolase activity
Catalysis of the reactions: a 5'-end adenosine-5'-diphospho-5'-2'-deoxyribonucleoside-DNA + H2O = a 5'-end 5'-phospho-2'-deoxyribonucleoside-DNA + AMP + 2 H+; and: a 5'-end adenosine-5'-diphospho-5'-ribonucleoside-2'-deoxyribonucleotide-DNA + H2O = a 5'-end 5'-phospho-ribonucleoside-2'-deoxyribonucleotide-DNA + AMP + 2 H+. Nucleophilic release of a covalently linked adenylate residue from a DNA strand, leaving a 5' phosphate terminus.
Identifier: GO:0033699
Synonyms: DNA 5'-adenylate hydrolase activity
Parent terms: is a pyrophosphatase activity
